GO term: glyceraldehyde-3-phosphate dehydrogenase (NADP+) (phosphorylating) activity
Species: Arabidopsis thaliana
Database: Gene Ontology annotations
Description: Catalysis of the reaction: phosphate + NADP+ + glyceraldehyde-3-phosphate = NADPH + 3-phospho-D-glyceroyl-phosphate.
Identifier: GO:0047100
Parent terms: is a glyceraldehyde-3-phosphate dehydrogenase (phosphorylating, [NAD(P)+] ) activity
Aspect: molecular function
Evidence codes: IEA electronic annotation

Genes annotated directly (3):
- GAPA (glyceraldehyde 3-phosphate dehydrogenase A subunit): enables, IEA
- GAPA-2 (glyceraldehyde 3-phosphate dehydrogenase A subunit 2): enables, IEA
- GAPB (glyceraldehyde-3-phosphate dehydrogenase B subunit): enables, IEA
